# mesenchymal cell differentiation involved in bone development

Organism: Mus musculus
Source: Gene Ontology annotations
Aspect: biological process
Evidence codes: IMP mutant phenotype; ISO sequence orthology

The process in which relatively unspecialized cells acquire specialized structural and/or functional features that characterize the mesenchymal cells of bone as it progresses from its formation to the mature state.

Genes annotated directly (3):
- Timp3 (tissue inhibitor of metalloproteinase 3): involved in, ISO
- Ext1 (exostosin glycosyltransferase 1): acts upstream of or within, IMP (part of limb development; part of limb bud formation) PMID:20404326
- Ranbp3l (RAN binding protein 3-like): involved in, IMP PMID:25755279

Identifier: GO:1901706
Parent terms: is a mesenchymal cell differentiation; part of bone development
